GO term: regulation of insulin receptor signaling pathway
Species: Mus musculus
Database: Gene Ontology annotations
Description: Any process that modulates the frequency, rate or extent of insulin receptor signaling.
Identifier: GO:0046626
Synonyms: regulation of insulin receptor signalling pathway
Parent terms: is a regulation of signal transduction
Regulates: regulates insulin receptor signaling pathway
Child terms with annotated genes: negative regulation of insulin receptor signaling pathway (53); positive regulation of insulin receptor signaling pathway (42)
Aspect: biological process
Evidence codes: IDA direct assay; IEA electronic annotation; IMP mutant phenotype; ISO sequence orthology; ISS sequence or structural similarity

Genes annotated directly (13):
- Sesn3 (sestrin 3): involved in, IMP PMID:25377878
- Fut7 (fucosyltransferase 7): involved in, ISS; ISO
- Rbm4 (RNA binding motif protein 4): acts upstream of or within, IDA PMID:23129807
- Mir494 (microRNA 494): acts upstream of or within, IDA PMID:24349514
- Vwa2 (von Willebrand factor A domain containing 2): involved in, IEA; ISO
- Tsc2 (TSC complex subunit 2): acts upstream of or within, IMP PMID:12403809
- Rarres2 (retinoic acid receptor responder (tazarotene induced) 2): involved in, IDA PMID:18242188
- Ogt (O-linked N-acetylglucosamine (GlcNAc) transferase (UDP-N-acetylglucosamine:polypeptide-N-acetylglucosaminyl transferase)): involved in, IEA; ISO
- Nucks1 (nuclear casein kinase and cyclin-dependent kinase substrate 1): involved in, IMP (occurs in hypothalamus; part of intracellular glucose homeostasis) PMID:26205492
- Sik2 (salt inducible kinase 2): involved in, IDA PMID:12624099
- Ptpn1 (protein tyrosine phosphatase, non-receptor type 1): involved in, ISO; IEA
- Mzb1 (marginal zone B and B1 cell-specific protein 1): involved in, IDA PMID:21688198
- Ffar3 (free fatty acid receptor 3): involved in, IMP PMID:24748202

Further genes annotated to more specific terms (89):
Gsk3a, Rps6kb2, Prkcb, Cul7, Ptprf, Zbtb7b, Atp6v1c1, Pip4k2a, Gsk3b, Zfp592, Pip4k2b, Opa1, Grb14, Adipor1, Atp6v0b, Fbxw8, Src, Atp6v0d1, Sorl1, Sirt1, Prkaa1, Atp6v0c, Nucb2, Lep, Nr1h4,
Osbpl8, Grb10, Atp6v0e, Mapkap1, Ptpn11, Tnf, Mir143, Prkcq, Ins1, Atp6v1f, Ctsd, Atp6v1g1, Marcks, Ins2, Ahsg, Irs1, Socs3, Ide, Inpp5k, Blvrb, Trib3, Mtor, Ptpre, Kank1, Il1b,
Nucleolin, Mfn2, Pak1, Rbx1, Prkcz, Inppl1, Erfe, C1qtnf12, Rela, Slc27a4, Atp6v0a2, Prkca, Gkap1, Pid1, Ptprj, Atp6v1a, Ankrd26, Rps6kb1, Nck1, Ptpn2, Socs1, Ncoa5, Atp6v1h, Sorbs1, Lmbrd1,
Ucn2, Atp6v1d, Gpr21, Pip4k2c, Mstn, Prkcd, Agt, Lonp1, Igf2, Tns2, Enpp1, Snx5, Serpina12, Trim72
